# GOBP_STEM_CELL_PROLIFERATION

Organism: Homo sapiens
Source: MSigDB 2026.2.Hs, GO biological process

stem cell proliferation

Members (69):
- EIF2AK2 (eukaryotic translation initiation factor 2 alpha kinase 2)
- SIX2 (SIX homeobox 2)
- EPCAM (epithelial cell adhesion molecule)
- SFRP2 (secreted frizzled related protein 2)
- CD34 (CD34 molecule)
- MIR16-1 (microRNA 16-1)
- ZNRF3 (zinc and ring finger 3)
- THPO (thrombopoietin)
- ABCB1 (ATP binding cassette subfamily B member 1)
- WNT10B (Wnt family member 10B)
- HNRNPU (heterogeneous nuclear ribonucleoprotein U)
- NANOG (Nanog homeobox)
- PRNP (prion protein (Kanno blood group))
- KDM1A (lysine demethylase 1A)
- YAP1 (Yes1 associated transcriptional regulator)
- YJEFN3 (YjeF N-terminal domain containing 3)
- TSC22D1 (TSC22 domain family member 1)
- WNT3 (Wnt family member 3)
- FERMT1 (FERM domain containing kindlin 1)
- CITED1 (Cbp/p300 interacting transactivator with ED-rich tail 1)
- ARIH2 (ariadne RBR E3 ubiquitin protein ligase 2)
- TGFBR1 (transforming growth factor beta receptor 1)
- RUNX1 (RUNX family transcription factor 1)
- FBLN1 (fibulin 1)
- ANG (angiogenin)
- MIR320B1 (microRNA 320b-1)
- NES (nestin)
- MIR320B2 (microRNA 320b-2)
- HMGA2 (high mobility group AT-hook 2)
- PTPRC (protein tyrosine phosphatase receptor type C)
- TGFB1 (transforming growth factor beta 1)
- HMGB2 (high mobility group box 2)
- KAT7 (lysine acetyltransferase 7)
- SOX11 (SRY-box transcription factor 11)
- YTHDF2 (YTH N6-methyladenosine RNA binding protein F2)
- KDF1 (keratinocyte differentiation factor 1)
- CCNE1 (cyclin E1)
- VEGFC (vascular endothelial growth factor C)
- MIR181A2 (microRNA 181a-2)
- LTBP3 (latent transforming growth factor beta binding protein 3)
- PIM1 (Pim-1 proto-oncogene, serine/threonine kinase)
- MIR320C2 (microRNA 320c-2)
- WNT5A (Wnt family member 5A)
- ZFP36L1 (ZFP36 like 1 zinc finger CCCH-type)
- MIR320C1 (microRNA 320c-1)
- TERT (telomerase reverse transcriptase)
- MIR29B1 (microRNA 29b-1)
- FGF2 (fibroblast growth factor 2)
- MIR93 (microRNA 93)
- MIR320E (microRNA 320e)
- ETV6 (ETS variant transcription factor 6)
- GJA1 (gap junction protein alpha 1)
- RNF43 (ring finger protein 43)
- MIR222 (microRNA 222)
- MIR320D2 (microRNA 320d-2)
- MIR320D1 (microRNA 320d-1)
- AGO3 (argonaute RISC catalytic component 3)
- SIRT6 (sirtuin 6)
- DSG2 (desmoglein 2)
- MECOM (MDS1 and EVI1 complex locus)
- FERMT2 (FERM domain containing kindlin 2)
- WNT2B (Wnt family member 2B)
- TRIM71 (tripartite motif containing 71)
- NR2E1 (nuclear receptor subfamily 2 group E member 1)
- MIR320A (microRNA 320a)
- ACE (angiotensin I converting enzyme)
- WNT7B (Wnt family member 7B)
- N4BP2L2 (NEDD4 binding protein 2 like 2)
- MIR221 (microRNA 221)

Exact source: GO:0072089
